RPL18A (Saccharomyces cerevisiae): relations recorded in curated interaction databases

RPL18A interacts with ADA2 (IntAct) [PMID 16429126]; CCT4 (IntAct) [PMID 16429126]; CCT6 (IntAct) [PMID 16429126]; CCT8 (IntAct) [PMID 16429126]; CDC123 (IntAct) [PMID 16429126]; CLN2 (IntAct) [PMID 16429126]; CPA1 (IntAct) [PMID 16429126]; CPA2 (IntAct) [PMID 16429126]; DSN1 (BioGRID) [PMID 21107429]; EAF1 (IntAct) [PMID 16429126]; FAS1 (IntAct) [PMID 16429126]; GCN1 (IntAct) [PMID 16429126]; HAS1 (IntAct) [PMID 16429126]; IDH2 (IntAct) [PMID 16429126]; IMD2 (IntAct) [PMID 16429126]; LSG1 (IntAct) [PMID 16429126]; MDN1 (IntAct) [PMID 16429126]; MED1 (IntAct) [PMID 16429126]; MED11 (IntAct) [PMID 16429126]; MED4 (IntAct) [PMID 16429126]; MED6 (IntAct) [PMID 16429126]; MED7 (IntAct) [PMID 16429126]; MED8 (IntAct) [PMID 16429126]; MRPS28 (IntAct) [PMID 16429126]; MRT4 (IntAct/BioGRID) [PMID 16429126, 19789271].
RPL18A interacts with NIP7 (IntAct) [PMID 16429126]; NMD3 (IntAct) [PMID 16429126]; NOC4 (BioGRID) [PMID 29361028]; NOP2 (IntAct) [PMID 16429126]; NSA2 (IntAct/BioGRID) [PMID 16429126]; ORC1 (BioGRID) [PMID 20595233]; PIM1 (IntAct) [PMID 16429126]; POP1 (IntAct) [PMID 16429126]; PRO1 (IntAct) [PMID 16429126]; RAD51 (IntAct) [PMID 16429126]; RAI1 (BioGRID) [PMID 12612077]; RNR1 (IntAct) [PMID 16429126]; RPF1 (IntAct) [PMID 16429126]; RPF2 (IntAct/BioGRID) [PMID 16429126, 21926967]; RPL10 (IntAct/BioGRID) [PMID 16429126]; RPL13A (IntAct) [PMID 16429126]; RPL23A (IntAct) [PMID 16429126]; RPL27A (IntAct/BioGRID) [PMID 16429126]; RPL28 (IntAct) [PMID 16429126]; RPL3 (IntAct/BioGRID) [PMID 16429126]; RPL30 (IntAct) [PMID 16429126]; RPL35A (IntAct) [PMID 16429126]; RPL36A (IntAct) [PMID 16429126]; RPL38 (IntAct) [PMID 16429126]; RPL5 (IntAct/BioGRID) [PMID 16429126].
RPL18A interacts with RPL7A (IntAct/BioGRID) [PMID 16429126]; RPN1 (BioGRID) [PMID 18757749]; RPN2 (IntAct) [PMID 16429126]; RPS13 (IntAct) [PMID 16429126]; RPS17A (IntAct) [PMID 16429126]; RPS17B (IntAct) [PMID 16429126]; RPS20 (IntAct) [PMID 16429126]; RPS3 (IntAct/BioGRID) [PMID 16429126]; RPS5 (IntAct) [PMID 16429126]; RRP1 (IntAct) [PMID 16429126]; RRP12 (IntAct) [PMID 16429126]; SGF29 (IntAct) [PMID 16429126]; SLF1 (BioGRID) [PMID 22271760]; SSA1 (BioGRID) [PMID 26217697]; TIF1 (IntAct) [PMID 16429126]; TOM1 (IntAct/BioGRID) [PMID 16429126, 27552055]; UFD1 (BioGRID) [PMID 23358411]; UTP20 (IntAct) [PMID 16429126]; YAP1 (IntAct) [PMID 16429126].